# GSC (goosecoid homeobox)

Organism: Homo sapiens
Source: ChEA3 tissue library, circulatory
Content: genes co-expressed with the factor in samples of this tissue

Co-expressed genes (300):
SMIM21, CD248, SNAI2, SIX2, OSR1, SERPINB12, HSPB6, RTL9, RP11-118B18.3, EN1, CORO2B, RPS23P3, RPSAP70, GGTLC4P, PCOLCE, ECM1, IGFBP6, CPZ, KAZALD1, PTGES, TIMP1, VASN, COL6A1, PRRX1, KLF17P2,
GPR78, CTD-2008P7.6, FAM149A, PRRT4, OLFML1, ABCC12, ACTL8, MSX2, SERPING1, C20orf141, COL6A2, NT5C1B, RAB3IL1, KCNK2, DOK5, CYTH3, ARHGAP20, SLC1A1, HOXC5, CLEC11A, AC010091.1, ATP6V1G2, PAMR1, MXRA8, COL5A3,
TRGV7, SH2D4A, TMEM119, BAIAP2L2, BMERB1, KCNIP3, FAIM2, PCDHGC3, COPZ2, PSG5, ISLR, MRGPRF, TRGV8, MOXD1, CMKLR2, RARG, BACE1, CYGB, PARP3, HSPB2-C11orf52, EPS8, LURAP1L, HGF, PCDHGA12, CLMP,
SNED1, TRIM10, EMP3, TMEM200B, CPA5, PKDCC, PLEKHA4, ADRA2C, KIFAP3, TEX36, SERPINI1, CRABP2, MYBPH, LZTS1, OR2W3, DYNLL2, RGMB, TPBG, AC098614.2, ENPP2, OLFML2B, TAFA5, KCNS2, EBF2, ANXA10,
FZD1, B4GALT4, THY1, SECTM1, PPP1R1B, CYP11A1, FGF5, ADH1C, KDELR3, HBD, SPRED2, NID2, PCDH18, CCDC89, ADAMTS15, ADH5, RP11-301M17.1, ADAMTS2, PIANP, TMEM200A, CRLF1, LAMC1, NLRP10, COL1A1, LARP6,
TSKS, RAD23B, AL590763.16, DLX3, SH3KBP1, SUPT20HL1, COL1A2, SALL4P7, TRGV5, TRPC4, OLFM2, HAS2, ART5, ACOX2, SMIM10, RP11-93K22.1, GSTA3, SMIM10L2B, SGPP1, NGF, FMN2, SOCS5, PLIN3, GREM2, OSMR,
SLIT3, PTX3, NBL1, RIN1, SLC25A15P5, PCYOX1, NCAM2, C11orf24, B3GNT9, C10orf90, AP000322.53, CH507-396I9.3, PRKCA, SLC66A3, FCRLB, AC226119.4, NDFIP2, LHX2, KRTAP1-5, STS, CBR1, SOD3, IL36R, SMIM3, SEMA7A,
FBLN2, ANKRD31, LOX, MEIS3, FAM3C, LGALS3BP, ALDH3B1, RP4-733B9.1, NPTX1, TRH, CCKAR, FERMT1, RP11-278J20.2, ALDH9A1, CCDC136, ADCY3, OR7E22P, SPATA31A5, CPA2, SLC25A43, PDE1A, TMEM198, PTGFR, SLC4A4, TUSC3,
NAB2, C14orf132, SEPTIN9, TWIST2, PLPPR4, C22orf46P, UGDH, TICAM2, OR1H1P, HDDC2, MAGEE1, AHRR, PPP3CB, GATA4, HGD, ADAMTS1, RAP2CP1, OLFML3, ANKRD13A, ITGBL1, MDGA1, PPM1AP1, KRT33B, GALNT12, ADORA2BP1,
STAMBPL1, IGFBP4, APPL2, CREB3L1, SOWAHC, PNMA8B, ANXA5, EHBP1, INA, HOXC4, PRSS30P, NPR3, MESP2, AK5, KRABD1, TBX2, PDGFRA, NFASC, LOXL3, PRG4, RP11-57A19.6, PLPP3, CPA1, DIPK1A, RAB3A,
ADGRL2, SNTB1, RMDN1, MARK2P14, OR10T1P, GIP, LRRN4CL, ANXA11, PODN, SERP2, GLUD1P6, SCUBE3, OR7E21P, GREM1, DBH, TWIST1, WNT2, SORCS2, CAPN5, MEDAG, BCL2L2, KANK2, GDF10, HPD, PCBP3,
RP11-611L7.2, NFIX, FKBP9, KRT34, EBF3, BOC, RAB7B, MAP1A, CH17-472G23.1, PCOLCE2, GPC1, CERCAM, ROR2, NEK7, FAM162B, RP5-860F19.8, DRD1, PABPC5, CXCL12, SLC35B3, SFRP1, TSPAN4, CD68, RNLS, PRR16
